Organism: Homo sapiens
Source: Human Phenotype Ontology gene annotations

Genes with this phenotype in their diseases (14):
- ADSS1 (adenylosuccinate synthase 1): Adenylosuccinate synthetase-like 1-related distal myopathy (ORPHA:482601, occasional)
- BAG3 (BAG cochaperone 3): autosomal dominant distal hereditary motor neuronopathy 15 (OMIM:621094, 1/1)
- BICD2 (BICD cargo adaptor 2): autosomal dominant childhood-onset proximal spinal muscular atrophy with contractures (OMIM:615290, 11/11)
- COX18 (cytochrome c oxidase assembly factor COX18): Charcot-Marie-tooth disease axonal type 2MM (OMIM:621488, 3/8)
- DYSF (dysferlin): Miyoshi muscular dystrophy 1 (OMIM:254130)
- FBXO38 (F-box protein 38): neuronopathy, distal hereditary motor, type 2D (OMIM:615575, 10/11)
- GDAP1 (ganglioside induced differentiation associated protein 1): Charcot-Marie-Tooth disease type 4A (ORPHA:99948, frequent)
- IBA57 (iron-sulfur cluster assembly factor IBA57): Autosomal recessive spastic paraplegia type 74 (ORPHA:468661, frequent)
- LDB3 (LIM domain binding 3): Late-onset distal myopathy, Markesbery-Griggs type (ORPHA:98912, very rare)
- MPV17 (mitochondrial inner membrane protein MPV17): mitochondrial DNA depletion syndrome 6 (hepatocerebral type) (OMIM:256810, 1/1)
- MTPAP (mitochondrial poly(A) polymerase): spastic ataxia 4 (OMIM:613672, 4/6)
- PDK3 (pyruvate dehydrogenase kinase 3): Charcot-Marie-Tooth disease X-linked dominant 6 (OMIM:300905, 1/8)
- PNPLA6 (patatin like domain 6, lysophospholipase): Boucher-Neuhauser syndrome (OMIM:215470, 6/7)
- RAB3A (RAB3A, member RAS oncogene family): Spinocerebellar ataxia 52 (OMIM:621535, 1/11)

Phenotype: Decreased Achilles reflex
Decreased intensity of the Achilles reflex (also known as the ankle jerk reflex), which can be elicited by tapping the tendon is tapped while the foot is dorsiflexed.
Identifier: HP:0009072
Synonyms: Hyporeflexia at ankle joints
Parent terms: is a Hyporeflexia of lower limbs
